maintenance of ER location
Macaca mulatta, Gene Ontology annotations

Any process in which the endoplasmic reticulum is maintained in a specific location within a cell and prevented from moving elsewhere.

Identifier: GO:0051685
Synonyms: maintenance of endoplasmic reticulum localization
Parent terms: is a endoplasmic reticulum localization; is a maintenance of organelle location
Aspect: biological process
Evidence codes: IBA biological aspect of ancestor

Genes annotated directly (1):
- MYZAP (myocardial zonula adherens protein): involved in, IBA
